Organism: Homo sapiens
Source: miEAA, miRPathDB GO Biological process mature

microRNAs (3):
hsa-miR-652-3p, hsa-miR-125a-5p, hsa-miR-3146

microRNA set: cristae formation
